Organism: Homo sapiens
Source: Harmonizome dataset GO Biological Process Annotations
Set type: biological process
Association: gene-biological process associations from curated gene annotations
Measurement: association by literature curation

Genes (23):
- ACTN2 (actinin alpha 2)
- ADCYAP1 (adenylate cyclase activating polypeptide 1)
- ANK3 (ankyrin 3)
- ATF4 (activating transcription factor 4)
- CAB39 (calcium binding protein 39)
- CASQ2 (calsequestrin 2)
- CAV1 (caveolin 1)
- CAV3 (caveolin 3)
- HCRT (hypocretin neuropeptide precursor)
- HTR2A (5-hydroxytryptamine receptor 2A)
- KCNA5 (potassium voltage-gated channel subfamily A member 5)
- KCNE5 (potassium voltage-gated channel subfamily E regulatory subunit 5)
- KCNH2 (potassium voltage-gated channel subfamily H member 2)
- KCNRG (potassium channel regulator)
- KEL (Kell metallo-endopeptidase (Kell blood group))
- NEDD4L (NEDD4 like E3 ubiquitin protein ligase)
- NOS1 (nitric oxide synthase 1)
- NOS3 (nitric oxide synthase 3)
- OXSR1 (oxidative stress responsive kinase 1)
- PTK2B (protein tyrosine kinase 2 beta)
- RNF207 (ring finger protein 207)
- STK39 (serine/threonine kinase 39)
- VIP (vasoactive intestinal peptide)

Set: negative regulation of potassium ion transport
Any process that stops, prevents, or reduces the frequency, rate or extent of the directed movement of potassium ions (K+) into, out of or within a cell, or between cells, by means of some agent such as a transporter or pore. (Gene Ontology, GO_0043267)
Link: http://amigo.geneontology.org/amigo/term/GO:0043267
